Organism: Homo sapiens
Source: Enrichr library Rare Diseases GeneRIF Gene Lists
Set type: genes associated with a disease
Resource: https://www.ncbi.nlm.nih.gov/gene/about-generif

Genes (39):
- AKT1 (AKT serine/threonine kinase 1)
- AR (androgen receptor)
- BAP1 (BRCA1 associated deubiquitinase 1)
- BMPR1A (bone morphogenetic protein receptor type 1A)
- CPLANE1 (ciliogenesis and planar polarity effector complex subunit 1)
- DICER1 (dicer 1, ribonuclease III)
- FH (fumarate hydratase)
- FOXO3 (forkhead box O3)
- GLI3 (GLI family zinc finger 3)
- HYLS1 (HYLS1 centriolar and ciliogenesis associated)
- IL10RA (interleukin 10 receptor subunit alpha)
- IL10RB (interleukin 10 receptor subunit beta)
- IRS1 (insulin receptor substrate 1)
- KLLN (killin, p53 regulated DNA replication inhibitor)
- MAPRE2 (microtubule associated protein RP/EB family member 2)
- MLH1 (mutL homolog 1)
- MSH2 (mutS homolog 2)
- MTOR (mechanistic target of rapamycin kinase)
- NF2 (NF2, moesin-ezrin-radixin like (MERLIN) tumor suppressor)
- PIK3CA (phosphatidylinositol-4,5-bisphosphate 3-kinase catalytic subunit alpha)
- PIK3CG (phosphatidylinositol-4,5-bisphosphate 3-kinase catalytic subunit gamma)
- PTCH1 (patched 1)
- PTEN (phosphatase and tensin homolog)
- RASAL1 (RAS protein activator like 1)
- RPS6KB1 (ribosomal protein S6 kinase B1)
- RPTOR (regulatory associated protein of MTOR complex 1)
- SDHB (succinate dehydrogenase complex iron sulfur subunit B)
- SDHD (succinate dehydrogenase complex subunit D)
- SEC23B (SEC23 homolog B, COPII component)
- SHH (sonic hedgehog signaling molecule)
- SMAD4 (SMAD family member 4)
- SMAD7 (SMAD family member 7)
- SMO (smoothened, frizzled class receptor)
- SUFU (SUFU negative regulator of hedgehog signaling)
- TP53 (tumor protein p53)
- TSC1 (TSC complex subunit 1)
- TSC2 (TSC complex subunit 2)
- TUBB (tubulin beta class I)
- USF3 (upstream transcription factor family member 3)

Gene set: Cowden's disease
